GO term: vitamin transport
Species: Homo sapiens
Database: Gene Ontology annotations
Description: The directed movement of vitamins into, out of or within a cell, or between cells, by means of some agent such as a transporter or pore. A vitamin is one of a number of unrelated organic substances that occur in many foods in small amounts and that are necessary in trace amounts for the normal metabolic functioning of the body.
Identifier: GO:0051180
Parent terms: is a transport
Child terms with annotated genes: biotin transport (3); folic acid transport (9); thiamine transport (9); cobalamin transport (10); vitamin B6 transport (3); riboflavin transport (7); vitamin transmembrane transport (19); dehydroascorbic acid transport (13)
Aspect: biological process
Evidence codes: IBA biological aspect of ancestor; IDA direct assay; IEA electronic annotation; IMP mutant phenotype; ISS sequence or structural similarity; TAS traceable author statement

Genes annotated directly (5):
- GC (GC vitamin D binding protein): involved in, TAS PMID:1696927; IEA
- NPC1L1 (NPC1 like intracellular cholesterol transporter 1): involved in, IDA PMID:18403720; IDA PMID:28315682
- APOA1 (apolipoprotein A1): involved in, IMP (occurs in endothelial blood brain barrier) PMID:15140193
- AFM (afamin): involved in, IDA (has input (+)-alpha-tocopherol) PMID:12463752; IDA PMID:19046407; IBA
- TTPA (alpha tocopherol transfer protein): involved in, ISS; IBA; IEA

Genes annotated directly: involved in, IEA (5):
SLC19A1, SLC19A2, LRP2, SLC19A3, SLC19A4P

Further genes annotated to more specific terms (47):
SLC2A14, SLC23A2, SLC44A4, SLC52A1, SLC25A19, TMEM237, AMN, SLC2A3, SLC46A1, SLC23A1, TCN2, SLC2A4, ABCC5, SLC2A6, ABCC1, SLC2A8, CUBN, SLC22A14, SLC2A11, ABCD4, FOLR2, ABCG2, TCN1, SLC2A2, RTBDN,
SLC22A2, SLC2A9, CBLIF, SLC27A1, SLC2A5, LMBRD1, SLC2A10, SLC2A7, SLC52A2, SLC47A1, SLC2A1, SLC22A1, SLC49A4, FOLR3, SCARB1, SLC25A32, SLC52A3, SLCO5A1, SLC5A6, CD320, SLC35F3, FOLR1
